# Neuronal intranuclear inclusion disease

Organism: Homo sapiens
Source: Enrichr library Rare Diseases GeneRIF ARCHS4 Predictions
Set type: genes associated with a disease
Resource: https://www.ncbi.nlm.nih.gov/gene/about-generif

Genes (200):
ABCA2 ABR ACAP3 ADAM11 ADGRB2 ADGRL1 ADORA1 AGAP2 AGAP3 AK5 ANKRD24 APLP1 ARF3 ARHGEF25 ASPNAT ATN1 ATP1A3 ATP2B2 ATP2B3 B3GAT1 BCL2L2 BRSK1 BSN CA11 CABP1
CADM3 CALM1 CALM3 CAMK2A CAMK2B CAMKK1 CAMKK2 CASKIN1 CBLN3 CCK CDK5R2 CEND1 CHD5 CHN1 CHRM1 CLIP3 CLSTN3 CNTNAP1 CPLX1 CPLX2 CPNE6 CRTC1 DCTN1 DIRAS1 DIRAS2
DLG4 DLGAP1 DNAJB2 DNAJC6 DOCK3 EPB41L1 FAIM2 FAM131B FAM163B FBXL16 FBXO41 GABBR1 GABRA1 GABRD GALNT17 GAS7 GDI1 GIT1 GNAO1 GNB1 GPRC5B GRIN1 HAPLN4 HCN2 HPCA
HPCAL4 IDS IGSF8 IQSEC2 IQSEC3 JPH3 KCNA2 KCNC1 KCNC3 KCNH3 KCNJ4 KCNJ9 KCNQ2 KCNS1 KCNT1 KIAA0513 KIF1A KIF3C KIF5A KLC2 KNDC1 LGI3 LMTK3 LYNX1 MAP1A
MAP3K10 MAPK8IP1 MAPK8IP2 MAPK8IP3 MAPRE3 MGAT5B MTURN NAPB NCDN NCS1 NDRG2 NDRG4 NGEF NLGN2 NPTX1 NPTXR NRGN NRXN2 NYAP1 OLFM1 PACSIN1 PAQR6 PCDHGC5 PDZD4 PHF24
PHYHIP PI4KA PIANP PIP5K1C PITPNM3 PKD1 PLEKHB1 PLEKHM2 PNMA8B PPFIA3 PPFIA4 PPP2R2C PPP3R1 PRKAR1B PRRT1 PRRT2 PSD RAB3A RAB6B RAP1GAP RAPGEF4 RASGRF1 RIMS3 RP5-1187M17.10 RPH3A
RUNDC3A SCAMP5 SCN1B SCN2B SEPTIN4 SEPTIN5 SLC12A5 SLC17A7 SLC1A2 SLC22A17 SLC25A23 SLC6A1 SLC6A17 SLC6A7 SLC8A2 SNAP25 SNAP91 SNCB SNPH SPRYD3 SPTAN1 SPTBN4 STMN3 STX1A STX1B
STXBP1 SULT4A1 SV2A SV2B SYN1 SYN2 SYNGR1 SYP SYT1 TEF THRA THY1 TMEM151B TMEM59L TNPO2 TOLLIP TPPP TUBB4A UNC13A UNC5A VAMP2 VSNL1 WBP2 YWHAG YWHAH
